# familial gestational hyperthyroidism

Organism: Rattus norvegicus
Source: Alliance of Genome Resources disease annotations
Evidence codes: IEA electronic annotation

A hyperthyroidism that is characterized by promiscuous stimulation of the thyrotropin receptor by the excess chorionic gonadotropin and that has material basis in heterozygous mutation in the gene encoding the thyroid-stimulating hormone receptor (TSHR) on chromosome 14q31.

Associated genes (1):
- Tshr (thyroid stimulating hormone receptor): implicated via orthology, IEA based on TSHR (Hsa)

Identifier: DOID:0081102
Parent terms: is a autosomal dominant disease; is a hyperthyroidism; is a Pregnancy Complications
